Turcot syndrome (disorder)
Homo sapiens, DisGeNET, curated associations

UMLS: C0265325
Class: Disease or Syndrome

Associated genes (5):
- MSH6 (mutS homolog 6): score 0.80; CLINGEN, CTD, GENOMICS_ENGLAND, ORPHANET; 16 papers
- MLH1 (mutL homolog 1): score 0.80; CLINGEN, CTD, GENOMICS_ENGLAND, ORPHANET, UNIPROT; 17 papers
- MSH2 (mutS homolog 2): score 0.80; CLINGEN, CTD, GENOMICS_ENGLAND, ORPHANET; 14 papers
- PMS2 (PMS1 homolog 2, mismatch repair system component): score 0.80; CLINGEN, CTD, GENOMICS_ENGLAND, ORPHANET, UNIPROT; 21 papers
- APC (APC regulator of Wnt signaling pathway): score 0.40; CTD; 1 papers
